swollen spheroid cell during G0
Schizosaccharomyces pombe, PomBase single-locus phenotype annotations

A cell morphology phenotype in which a cell is shaped in the form of a spheroid, and has a larger volume than normal, when the cell is in G0 phase. In spheroid cells, there is much less difference between the long and short axes of the cell than in wild type. Spheroid cells may shorter than normal, with approximately the same diameter as normal, or they may be enlarged.

Identifier: FYPO:0002942
Synonyms: enlarged volume spheroid cell during G0; spheroid cell with increased cell volume during G0; swollen rounded cell during G0; swollen spheroid cell during cell quiescence; swollen spheroid cell during quiescence
Parent terms: is a swollen spheroid cell

Genes whose perturbation gives this phenotype (1):
- klf1 (DNA-binding transcription factor, zf-fungal binuclear cluster type Klf1): klf1delta (deletion, microscopy) PMID:24167631
